Organism: Mus musculus
Source: Enrichr library Allen Brain Atlas
Set type: genes expressed above or below the brain average in a brain structure
Resource: http://www.brain-map.org/

Up-regulated or higher (301):
Rnf20, Loxl2, Parp12, Rasa4, Ttr, Cst8, Adgra3, Id3, Ccr4, C1ORF228, Kazald1, S100a1, P2ry1, Pla2g12a, Vps50, Pear1, Pkd2, Slc22a8, Armc2, Mgmt, Kera, Abtb2, Klhdc8b, Lama3, Cpa6,
Nid2, Med4, C21ORF62, Spag8, Sdr9c7, Unc45b, Pds5b, AW554918, Rilp, Kl, Txn1, Asb17, Mkks, RNASET2, Sox17, Cog7, Epas1, Abcb10, Nhlrc2, Ctsc, Als2cl, Eci2, Fzd9, Rxfp2, Lrrc10b,
Neu4, Snx22, Smyd4, Stk36, Gys2, Ptprc, Stxbp4, C9ORF50, Rpp14, Baz2b, Cp, Slc24a5, Nsun3, Aqp1, Ndst2, Cbfb, Tpp2, Lrp10, Gm2a, Cep192, Fbn2, Cd2ap, Hemk1, Col8a2, Tube1,
Tspo2, Itpr2, Ubxn10, Inmt, Ccdc157, Ambn, S100a8, Syne2, Rftn2, C2ORF82, Elf1, Tbc1d9, Cfd, Rabgap1l, Sod3, Cfap65, Prmt9, TP53BP2, Dusp12, LOC101928991, Erlin2, Lrp5, Gpr119, Cdt1, Socs4,
Ccdc25, Atp5mc1, Kirrel1, Amhr2, Abcc4, Fam180a, Plcd4, C14ORF39, Cul5, Zkscan5, Chd1, Dock7, Pcolce2, ZNF558, Hadha, Ptpmt1, Amotl2, Ccnd3, Cmc1, Crot, Pck1, C2ORF50, Mipol1, Tekt1, Irf1,
Dok7, C1ORF158, Slc17a4, Sema3b, Crybb2, Prr15, Tal2, Unc5cl, Gfer, Ptafr, Ccno, Ech1, Gja3, Zc3h12c, Ccr2, Fn1, Cfap263, Crb2, Krtdap, Igfbp7, Frem1, Dnaaf19, Card9, Ctnna1, Odad4,
Ca14, Btla, Lrp2bp, Lpo, Naalad2, Lrrc1, Slc25a13, Foxd4, Eef1akmt2, Trim14, Prpf4, Pde6h, Steap4, Sorbs3, Ccdc121, Wdr86, Ccdc146, Asxl1, Dmc1, Ano7, Npb, Fbxw8, Erbb3, Ca9, Il18r1,
C5ar1, Ndufs6, Ints2, Ptger1, Etnk2, Fbxo36, Marveld3, ZNF454, Col18a1, Cnot2, Rnf152, Dpy19l4, Adgrf3, Slc31a1, Slc40a1, Adam32, Zcwpw2, Zfp69, Smpdl3a, Nudt13, Wdr59, R3hdml, Prdx4, Mif4gd, Gimap1-gimap5,
Ccr3, Fap, Atp6v1g3, Dcst1, Dbi, Elovl7, Loxl4, Sdf2, Itgb2, Tsen15, Cblc, Trpv4, ZNF274, Ly6d, Cetn2, Hmgxb4, Higd1b, CYP2C8, Nhlrc3, Helq, Fam111a, Trabd, F13a1, Slc4a5, Tmc7,
Nfya, Ckap2, Hibch, Rln3, Atf1, Efs, Cdh3, Col4a6, Lrfn4, Spast, Slc25a31, Svep1, Myo1a, Nedd1, Ak8, Fbxo24, Rbak, Acaa2, Prps2, CST9L, Sypl2, Il17d, Hccs, Stxbp3, Cwf19l2,
Brs3, Fam98b, Cdkn2aip, Krt34, Tmem232, Slain2, TAS2R40, Wdsub1, Vcam1, Itgb3bp, Emx2, Pdgfrb, Nectin4, Dennd2b, Mapk1ip1l, Itgb1bp2, Bace1, Slc35e3, Ddx19b, Pou4f2, Elmo3, Gp1ba, Bcl2a1a, Zfp217, Lrrc8a,
Pou2af3, Fbn1, Tmem207, Tifa, Otx2, Spg11, Myom2, Sypl1, F5, Iqcf5, Zbbx, Mcoln3, Gen1, Kcne2, Nup37, Cldn2, Hbp1, Tlr7, Eif2a, Fscn2, OR4C45, Krt5, Gja8, Cfh, Vasp,
Steap1

Down-regulated or lower (300):
Tssc4, Ociad2, Tef, Alppl2, Cryl1, Ipo9, Cyb561d2, L3mbtl1, Matk, Cnnm1, Bicdl2, Slc26a5, Kat8, Agap2, Igfbp1, Ift70b, Tssk4, Med31, Bpifb4, Wrnip1, Utp18, Cdca7, Pdyn, Masp2, Sltm,
Sema3c, Vps11, Fxyd7, Scnm1, Naa35, Cpne8, Cdk20, Zdhhc2, Eps8l2, Bdnf, Lmod3, Tspan10, Lctl, Avil, Prkg2, Rpl3l, Psme3ip1, Flrt1, Ldb1, Tmem183a, Galnt14, Psd, Kifc2, Grm7, Pde8b,
Hacl2, Prkacb, Kcnq5, Cartpt, Gsta3, Fcgr2b, Rpap3, Slc25a35, Bspry, Espl1, Vps33a, Dnajc21, Col25a1, Immp2l, Cd5l, Trim27, Anxa13, Fermt2, Pcsk1, Clcc1, Psmb8, Rab11fip3, Abcb4, Tec, Las1l,
C5ORF30, Dcaf7, Cryz, Mdfi, Myo3b, Copz1, Zfp512b, P2ry10, Exosc2, Aarsd1, Lyplal1, Thsd4, Gpr55, Snap29, Ddb2, F10, Cd300c, Akr1b10, Cwc15, Wee2, Sox6, Cyc1, Med7, Pdcl2, Trerf1,
Zfp36, Tab2, Thumpd1, Plscr1, Tmprss7, Csnk1e, Igsf6, Pum1, Zfp667, Rspo2, Gng2, Atg10, Tlr9, Tshr, Hhat, Tcf20, Gjb3, Prrc2b, Trim39, Dtx2, Lix1, Doc2a, Igf1, Snx31, Slc5a7,
Ttll10, Vip, Fbxo25, Il1rapl1, Tafa5, Gtf2a2, Polr3f, Ube2k, Vgf, Tdrkh, Chtf18, Actn2, Ddx39b, Rxfp3, Klk5, Cacna1e, Or6n1, Ebi3, Srpk3, Mcfd2, Nxph2, Lyzl4, Ahsg, Ly6h, Kcna5,
Lrrc40, Cntnap3, Aknad1, Gfpt2, Usp19, Adam17, Farp2, Lsm10, Gorasp2, Fblim1, Itga11, Rps3, OR13C8, Awat2, Il17b, Spred3, Ctxn2, Ptx3, Arsk, Nanp, Galnt7, Ablim3, REG1A, Prph2, Lsm5,
Erc2, Lhfpl4, Dmbx1, Cenpm, Myoz1, Tmeff2, Or4m1, Eif4enif1, Ngb, Ercc8, Wdr72, Nme3, Brip1, Lefty2, Poglut2, Kif18b, Tnfsf15, Hpcal4, Nsd3, Cbx7, Ndufb10, Syngr2, Egln3, Cpne7, Htr1a,
Pi4ka, Adora3, Tent5b, Snrpd2, Cxcl2, Vwa5a, Acad10, Copz2, Rpl30, Ripply3, Hoxb13, Lct, Sestd1, Trhde, Sult1c2, Srsf3, Gpr4, Borcs5, Slc35a1, Nck2, Cbln2, Flrt3, Cldn6, Cish, Pcdh1,
Thnsl2, Gch1, Irf7, Nudt6, Gap43, Yipf5, Ccnd1, Chd3, Gsto2, Or51i2, Bex1, Tdg, Nat8l, Ascl1, Lrit1, Cd209b, Hephl1, Sh3yl1, Tfap2d, Rxrg, Amt, Cldn8, Bmp3, Scn3b, Pcdha2,
Gucy1b1, Mfsd2a, Bet1, Eif4ebp1, Vopp1, Pcca, Hyal1, Prex1, Or4k1, OR2T8, Prkar2b, Peli1, Gata5, Or51f2, Sorcs1, Rfc4, Arrdc2, Fbxl5, C19ORF68, Ccdc116, Mbl2, Slc66a1, Pcdhga2, Commd10, Eef1b2,
Zbtb7a, B3galnt1, Susd2, Cdh13, Cdc14a, Prkar1b, Chd1l, Qpct, ZNF790, Prr12, Cntln, Abcc6, Dcc, Actbl2, Vav1, Tollip, Pja2, Miox, Tnfaip8l1, Ugt2b5, Pcbp4, Slc12a7, TMEM110-MUSTN1, Hspa13, Tcea1

Set: periventricular stratum of r1Ve
